Organism: Homo sapiens
Source: miEAA, miRTarBase mature

microRNAs (31):
- hsa-miR-3664-3p
- hsa-miR-6809-5p
- hsa-miR-4739
- hsa-miR-25-5p
- hsa-miR-1321
- hsa-miR-6753-5p
- hsa-miR-4270
- hsa-miR-3612
- hsa-miR-940
- hsa-miR-6893-5p
- hsa-miR-4441
- hsa-miR-4433a-3p
- hsa-miR-6808-5p
- hsa-miR-3714
- hsa-miR-650
- hsa-miR-302f
- hsa-miR-7113-5p
- hsa-miR-98-5p
- hsa-miR-658
- hsa-miR-4695-5p
- hsa-miR-34a-5p
- hsa-miR-4708-3p
- hsa-miR-4756-5p
- hsa-miR-219b-3p
- hsa-miR-4768-3p
- hsa-let-7b-5p
- hsa-miR-512-5p
- hsa-miR-510-5p
- hsa-miR-124-3p
- hsa-miR-4722-5p
- hsa-miR-6754-5p

microRNA set: SNAP23
